Organism: Homo sapiens
Source: Enrichr library GWAS Catalog 2025
Set type: genes mapped to variants associated with a trait
Resource: https://www.ebi.ac.uk/gwas

Genes (9):
NT5E, FAM13A, ANGPT4, NARF, SYT1, LRRTM4, TBX18, PRRC2B, SLC6A1

Set: LUNG FUNCTION
